Organism: Homo sapiens
Source: GeneSigDB
Tissue: Lymphoma
Study organism: Human
Platform: Custom cDNA Array
Source paper: PMID 16081686, SuppTable31

Genes (8):
HLA-DPA1, HLA-DPB1, HLA-DQB1, HLA-DMB, HLA-DQA1, CD74, HLA-DRA, HLA-DMA

Signature: Lymphoma_Tome05_37genes
SuppTable 3. MHC ClassII signature file 
